KLF16 (KLF transcription factor 16)
Homo sapiens, ChEA3 tissue library, adipose

Content: genes co-expressed with the factor in samples of this tissue

Co-expressed genes (300):
CKAP4, TNFRSF12A, LRRC59, PDLIM4, TLCD3A, SLC7A1, ERCC2, CTPS1, CBARP, MYDGF, VARS1, NAT14, RELL2, VASN, KCTD17, CANT1, SLC16A3, WDR1, NAB2, KCTD5, COLGALT1, SERPINH1, NACC1, CARM1, RAI14,
SLC35A2, ITGA5, BAX, BASP1, JPT1, PLOD3, EMILIN1, ZNF668, SEC61A1, RAVER1, FLNC, UCK2, ADAT3, PLIN3, TPBG, HK1, SPHK1, POFUT2, LRRC42, RAB34, NCS1, P4HB, GARS1, PLEKHN1, P3H3,
EVA1A, ZNF628, RRS1, NT5DC2, NIBAN2, ELK1, PHLDA2, ARSJ, GPSM1, PPP1R18, CHPF2, PYCR1, MBOAT7, ZFP69B, SLC17A9, TWNK, TPM4, SLC35B2, ZYX, ASPHD1, IRAK1, CDR2L, NTMT1, TMED9, TPM2,
PRAF2, SACK1G, ACTG1, ANKRD34A, EMP3, FSCN1, FHL3, IKBIP, C12orf75, HOMER3, SYDE1, APCDD1L, DDAH1, EIF5A, RAB11FIP5, PDLIM7, FKRP, MIF, FKBP10, CREB3L1, ULBP2, SH3GL1, PFKP, SLC39A13, DHX37,
ARHGAP39, CALU, FN1, ARFGAP1, TRPV4, ZNF408, SEC24D, TEKTIP1, SEC13, FKBP11, LOXL1, FOSL1, TCF3, ARPC1B, GRIN2D, U2AF2, SHMT2, CCIN, MICAL2, PTBP1, SCARF2, MTHFD2, SOX12, MARS1, BCAR1,
COL6A1, NIP7, RPS2, PVR, SIRT6, CCNE1, FOXL1, NCDN, CERCAM, ACTN1, VAV2, MANF, COL6A2, DDOST, IGF2BP2, LMNB2, FBXW9, RIN1, PRMT6, CPLANE2, TGFB1I1, RRBP1, SPDL1, TSPAN17, CLEC11A,
QSOX1, RAD51, DAPK3, ZNF598, ATAD3A, CDCA4, ZMYND19, UBE2S, NRSN2, ZBTB12, TMEM240, RIC8A, PLOD1, PDIA3, NXN, SPINDOC, RCN3, DEPDC7, LOXL2, AC112497.1, PPP1R14B, PGAM1, AP2S1, WNT5B, PPP6R1,
RAN, MARVELD1, DNAAF5, TOMM34, KIF3C, FOXD1, IPO4, PAK4, NUDT11, GOT2, S100A16, HM13, WDR46, GLI2, MYBBP1A, LRRC73, GNB1L, REXO4, PRKCA, LMAN2, FZD8, SNRPB, PTPA, MTHFD1L, REXO2,
P4HA2, TSPAN5, NOL6, UBE2Z, C9orf50, KHSRP, NOP16, DOHH, HS3ST3A1, CCDC137, TRAF7, PFN1, AFAP1, CD276, SARDH, BRSK1, PDIA5, MMP14, CKS2, MGAT4B, P3H1, HPDL, PAICS, TRIM28, CALR,
KTI12, MNMIP1, ELOVL4, CLSTN1, SRM, PPP5C, ARHGDIA, OSTC, AP3D1, CNN2, CNTNAP1, NOLC1, PIP5K1A, SLC6A9, COMT, P3H4, KLHL17, WNK4, TAX1BP3, TRAF4, SEPTIN9, SLC35F2, SLC7A5, DRAP1, MAGED1,
IFI27L2, GNB3, CDC42EP5, TMEM115, HIF1A, SPRN, CTD-2616J11.11, MFAP2, LRRC8E, CAPN1, DUX4L26, RABEP2, CHST14, TMEM250, YIF1B, CHAC1, S100A3, RCC2, SZRD1, GALNT2, STEAP1B, ARF4, CLCF1, ERFE, DBN1,
LOXL3, SEMA7A, MYPOP, SPATC1L, P4HA1, ARMCX2, TEDC2, TGFB1, MPG, EMD, B3GNT9, LIMK1, TOR1A, NXT1, COL1A2, SDF4, EVA1B, STT3A, TMED3, ACOT7, ARSI, TTYH3, LOX, IER5, ALDH18A1
